Organism: Homo sapiens
Source: KEA3, Cheng.PPI library
Content: binding partners compiled by Cheng and colleagues

Interacting proteins (54):
AXIN1 GNB2 ACTB TNFRSF1A NFATC3 OCLN PPP2CA MALT1 CDC25A KPNB1 BID TNFRSF1B PRKD2 YWHAZ ETF1 AP3B1 HSP90AA1 CHRM3 APC SH3KBP1 SYT11 MDM4 CREM SYT9 TGFBR1
HMGB1 MDM2 TP53 ACTA1 RIPK1 PHLPP1 BCL10 NFKBIA KPNA1 E2F1 ADAP1 AP3B2 ERF PSEN2 YWHAQ PPP1R14A HNRNPC COPS5 PPP2R5A EIF2B5 SLC18A2 FADD ELAVL1 RCC1 CTNNB1
HSPA4 LGALS3 HMGB2 KPNA2

Kinase: CSNK1A1 (casein kinase 1 alpha 1)
